SERPINA6 (Homo sapiens): relations recorded in curated interaction databases

SERPINA6 interacts with COCH (IntAct/BioGRID) [PMID 26186194, 28514442, 33961781]; COL4A2 (BioGRID) [PMID 26186194]; DHFR2 (IntAct/BioGRID) [PMID 26186194, 28514442, 33961781]; FN1 (BioGRID) [PMID 23750785]; GET1 (BioGRID) [PMID 26186194]; HLA-DPB1 (BioGRID) [PMID 26186194]; HNF1A (BIND) [PMID 14988562]; HNF4A (BIND) [PMID 14988562]; IPO5 (BioGRID) [PMID 33961781]; KLK10 (BioGRID) [PMID 33961781]; METRN (BioGRID) [PMID 33961781]; P3H4 (BioGRID) [PMID 26186194]; PAM (IntAct/BioGRID) [PMID 26186194, 28514442, 33961781]; SERPINF1 (BioGRID) [PMID 26186194, 33961781]; UBE2U (BioGRID) [PMID 33961781].